# viral release from host cell

Organism: Rattus norvegicus
Source: Gene Ontology annotations
Aspect: biological process
Evidence codes: IEA electronic annotation; ISO sequence orthology

The dissemination of mature viral particles from a host cell, e.g. by cell lysis or the budding of virus particles from the cell membrane.

Genes annotated directly (2):
- Chmp3 (charged multivesicular body protein 3): involved in, IEA
- Vps37b (VPS37B subunit of ESCRT-I): involved in, IEA

Genes annotated directly: involved in, ISO (6):
- Cav2 (caveolin 2)
- Ddb1 (damage-specific DNA binding protein 1)
- Pc (pyruvate carboxylase)
- Rab7a (RAB7A, member RAS oncogene family)
- Vapa (VAMP associated protein A)
- Vapb (VAMP associated protein B and C)

Further genes annotated to more specific terms (13):
Arl8b, Chmp1a, Chmp1b, Chmp2a, Chmp2b, Chmp4b, Chmp4c, Chmp5, Chmp6, Chmp7, Ube2m, Vps4a, Vps4b

Identifier: GO:0019076
Synonyms: release of virus from host; viral exit; viral release; viral shedding; virus exit from host cell
Parent terms: is a viral process; is a exit from host cell; part of viral life cycle
Child terms with annotated genes: non-lytic viral release (14)
